# positive regulation of neuroblast proliferation (GO:0002052)

Organism: Homo sapiens
Source: miEAA, GO Annotations indirect mature

microRNAs (309):
hsa-let-7a-5p, hsa-let-7b-5p, hsa-let-7c-5p, hsa-let-7d-5p, hsa-let-7e-5p, hsa-let-7f-5p, hsa-let-7g-5p, hsa-let-7i-5p, hsa-miR-1-3p, hsa-miR-1-5p, hsa-miR-101-3p, hsa-miR-101-5p, hsa-miR-103a-3p, hsa-miR-106a-5p, hsa-miR-106b-5p, hsa-miR-107, hsa-miR-1226-3p, hsa-miR-122b-5p, hsa-miR-124-3p, hsa-miR-1252-3p, hsa-miR-125a-3p, hsa-miR-125a-5p, hsa-miR-126-3p, hsa-miR-126-5p, hsa-miR-1273h-5p,
hsa-miR-1277-5p, hsa-miR-1286, hsa-miR-129-5p, hsa-miR-1293, hsa-miR-130a-5p, hsa-miR-133a-3p, hsa-miR-133b, hsa-miR-134-5p, hsa-miR-136-5p, hsa-miR-137-3p, hsa-miR-140-5p, hsa-miR-141-5p, hsa-miR-142-3p, hsa-miR-145-5p, hsa-miR-147a, hsa-miR-149-3p, hsa-miR-150-3p, hsa-miR-150-5p, hsa-miR-155-5p, hsa-miR-15a-5p, hsa-miR-15b-5p, hsa-miR-16-1-3p, hsa-miR-16-5p, hsa-miR-17-5p, hsa-miR-181a-5p,
hsa-miR-182-5p, hsa-miR-183-3p, hsa-miR-185-5p, hsa-miR-186-3p, hsa-miR-186-5p, hsa-miR-1911-3p, hsa-miR-195-5p, hsa-miR-199a-3p, hsa-miR-199a-5p, hsa-miR-200a-3p, hsa-miR-200a-5p, hsa-miR-200b-3p, hsa-miR-200c-3p, hsa-miR-203a-3p, hsa-miR-204-5p, hsa-miR-205-3p, hsa-miR-205-5p, hsa-miR-206, hsa-miR-20a-5p, hsa-miR-20b-5p, hsa-miR-21-5p, hsa-miR-211-5p, hsa-miR-2113, hsa-miR-214-3p, hsa-miR-218-5p,
hsa-miR-221-3p, hsa-miR-2276-3p, hsa-miR-23a-3p, hsa-miR-23b-3p, hsa-miR-23c, hsa-miR-24-3p, hsa-miR-2681-3p, hsa-miR-27b-3p, hsa-miR-296-3p, hsa-miR-296-5p, hsa-miR-297, hsa-miR-299-3p, hsa-miR-29a-3p, hsa-miR-29b-3p, hsa-miR-29c-3p, hsa-miR-302c-5p, hsa-miR-302d-3p, hsa-miR-30a-5p, hsa-miR-30b-3p, hsa-miR-31-5p, hsa-miR-3126-5p, hsa-miR-3144-3p, hsa-miR-3148, hsa-miR-3162-3p, hsa-miR-3163,
hsa-miR-3185, hsa-miR-3192-5p, hsa-miR-320a-3p, hsa-miR-329-3p, hsa-miR-330-3p, hsa-miR-331-3p, hsa-miR-335-3p, hsa-miR-335-5p, hsa-miR-342-3p, hsa-miR-34a-3p, hsa-miR-34a-5p, hsa-miR-34b-3p, hsa-miR-34b-5p, hsa-miR-34c-3p, hsa-miR-361-3p, hsa-miR-361-5p, hsa-miR-3619-5p, hsa-miR-362-3p, hsa-miR-363-5p, hsa-miR-3646, hsa-miR-3658, hsa-miR-3662, hsa-miR-3680-3p, hsa-miR-3688-3p, hsa-miR-3688-5p,
hsa-miR-3689a-3p, hsa-miR-3689b-3p, hsa-miR-3689c, hsa-miR-369-3p, hsa-miR-370-3p, hsa-miR-3714, hsa-miR-372-3p, hsa-miR-373-3p, hsa-miR-374a-5p, hsa-miR-374b-3p, hsa-miR-374b-5p, hsa-miR-375-3p, hsa-miR-377-3p, hsa-miR-377-5p, hsa-miR-378a-3p, hsa-miR-383-5p, hsa-miR-3924, hsa-miR-3927-3p, hsa-miR-3938, hsa-miR-3941, hsa-miR-3973, hsa-miR-3978, hsa-miR-410-3p, hsa-miR-423-3p, hsa-miR-424-5p,
hsa-miR-4255, hsa-miR-4263, hsa-miR-429, hsa-miR-4291, hsa-miR-4292, hsa-miR-4305, hsa-miR-4308, hsa-miR-4436b-5p, hsa-miR-4451, hsa-miR-4455, hsa-miR-4458, hsa-miR-4474-3p, hsa-miR-4483, hsa-miR-4497, hsa-miR-4500, hsa-miR-450b-5p, hsa-miR-451b, hsa-miR-4524a-5p, hsa-miR-4524b-5p, hsa-miR-4530, hsa-miR-4537, hsa-miR-455-3p, hsa-miR-4645-5p, hsa-miR-4666b, hsa-miR-4668-5p,
hsa-miR-4673, hsa-miR-4706, hsa-miR-4717-3p, hsa-miR-4719, hsa-miR-4728-5p, hsa-miR-4733-3p, hsa-miR-4735-5p, hsa-miR-4742-5p, hsa-miR-4749-5p, hsa-miR-4755-5p, hsa-miR-4765, hsa-miR-4777-5p, hsa-miR-4780, hsa-miR-4789-5p, hsa-miR-4793-5p, hsa-miR-490-3p, hsa-miR-490-5p, hsa-miR-495-3p, hsa-miR-497-5p, hsa-miR-5003-3p, hsa-miR-5006-3p, hsa-miR-500a-5p, hsa-miR-5010-3p, hsa-miR-5011-3p, hsa-miR-503-5p,
hsa-miR-504-5p, hsa-miR-506-5p, hsa-miR-507, hsa-miR-5093, hsa-miR-512-5p, hsa-miR-5186, hsa-miR-518d-5p, hsa-miR-518e-5p, hsa-miR-518f-5p, hsa-miR-5193, hsa-miR-5197-3p, hsa-miR-519a-5p, hsa-miR-519b-5p, hsa-miR-519c-5p, hsa-miR-520c-5p, hsa-miR-520g-3p, hsa-miR-520h, hsa-miR-522-5p, hsa-miR-523-5p, hsa-miR-526a-5p, hsa-miR-532-3p, hsa-miR-545-3p, hsa-miR-548an, hsa-miR-548as-3p, hsa-miR-548l,
hsa-miR-552-5p, hsa-miR-557, hsa-miR-5586-3p, hsa-miR-5587-5p, hsa-miR-567, hsa-miR-568, hsa-miR-5682, hsa-miR-5688, hsa-miR-5692a, hsa-miR-5692b, hsa-miR-5692c, hsa-miR-5694, hsa-miR-574-5p, hsa-miR-576-5p, hsa-miR-578, hsa-miR-598-5p, hsa-miR-603, hsa-miR-605-5p, hsa-miR-607, hsa-miR-6086, hsa-miR-6124, hsa-miR-6165, hsa-miR-622, hsa-miR-623, hsa-miR-624-3p,
hsa-miR-627-3p, hsa-miR-643, hsa-miR-646, hsa-miR-6499-3p, hsa-miR-6502-3p, hsa-miR-6516-5p, hsa-miR-660-3p, hsa-miR-670-5p, hsa-miR-6745, hsa-miR-6748-5p, hsa-miR-6756-5p, hsa-miR-6759-5p, hsa-miR-6766-5p, hsa-miR-6769a-5p, hsa-miR-6769b-5p, hsa-miR-6777-3p, hsa-miR-6779-5p, hsa-miR-6780a-5p, hsa-miR-6780b-3p, hsa-miR-6785-5p, hsa-miR-6791-5p, hsa-miR-6793-5p, hsa-miR-6799-5p, hsa-miR-6801-5p, hsa-miR-6818-5p,
hsa-miR-6831-5p, hsa-miR-6838-5p, hsa-miR-6845-3p, hsa-miR-6867-5p, hsa-miR-6870-3p, hsa-miR-6871-3p, hsa-miR-6873-5p, hsa-miR-6875-5p, hsa-miR-6883-5p, hsa-miR-6895-3p, hsa-miR-7-1-3p, hsa-miR-7-2-3p, hsa-miR-708-5p, hsa-miR-7106-5p, hsa-miR-7108-5p, hsa-miR-711, hsa-miR-7152-3p, hsa-miR-718, hsa-miR-744-5p, hsa-miR-761, hsa-miR-7849-3p, hsa-miR-7851-3p, hsa-miR-7856-5p, hsa-miR-8062, hsa-miR-8068,
hsa-miR-8485, hsa-miR-875-5p, hsa-miR-885-5p, hsa-miR-891a-3p, hsa-miR-9-5p, hsa-miR-93-5p, hsa-miR-942-3p, hsa-miR-95-5p, hsa-miR-98-5p
